Disease: primary ciliary dyskinesia 32
Species: Mus musculus
Database: Alliance of Genome Resources disease annotations
Description: A primary ciliary dyskinesia that is characterized by autosomal recessive inheritance with near absence of radial spokes, respiratory distress in term neonates, impaired mucociliary clearance, chronic respiratory infections, bronchiectasis, and infertility and has material basis in homozygous or compound heterozygous mutation in the RSPH3 gene on chromosome 6q25.
Identifier: DOID:0110603
Synonyms: CILD32; CILIARY DYSKINESIA, PRIMARY, 32, WITHOUT SITUS INVERSUS
Parent terms: is a primary ciliary dyskinesia
Evidence codes: IEA electronic annotation

Associated genes (2):
- Rsph3a (radial spoke 3A homolog (Chlamydomonas)): implicated via orthology, IEA based on RSPH3 (Hsa)
- Rsph3b (radial spoke 3B homolog (Chlamydomonas)): implicated via orthology, IEA based on RSPH3 (Hsa)
